# 4-oxoproline reductase activity

Organism: Sus scrofa
Source: Gene Ontology annotations
Aspect: molecular function
Evidence codes: IEA electronic annotation

Catalysis of the reaction: 4-hydroxy-L-proline + NAD+ = 4-oxoproline + NADH + H+.

Genes annotated directly (1):
- BDH2 (3-hydroxybutyrate dehydrogenase 2): enables, IEA

Identifier: GO:0016617
Synonyms: hydroxy-L-proline oxidase activity
Parent terms: is a oxidoreductase activity, acting on the CH-OH group of donors, NAD or NADP as acceptor
